# lipopolysaccharide-mediated signaling pathway

Organism: Rattus norvegicus
Source: Gene Ontology annotations
Aspect: biological process
Evidence codes: IBA biological aspect of ancestor; IDA direct assay; IEA electronic annotation; ISO sequence orthology; ISS sequence or structural similarity

The series of molecular signals initiated by the binding of a lipopolysaccharide (LPS) to a receptor on the surface of a target cell, and ending with the regulation of a downstream cellular process, e.g. transcription. Lipopolysaccharides are major components of the outer membrane of Gram-negative bacteria, making them prime targets for recognition by the immune system.

Genes annotated directly (21):
- Irak4 (interleukin-1 receptor-associated kinase 4): involved in, IBA
- Lyn (LYN proto-oncogene, Src family tyrosine kinase): involved in, ISS; ISO
- Serpine1 (serpin family E member 1): involved in, IDA PMID:25342286
- Rela (RELA proto-oncogene, NF-kB subunit): involved in, IDA PMID:25342286
- Tnf (tumor necrosis factor): involved in, IDA PMID:25342286
- Irak3 (interleukin-1 receptor-associated kinase 3): involved in, IBA; IEA; ISO
- Irak1 (interleukin-1 receptor-associated kinase 1): acts upstream of or within, ISO | involved in, IBA; IEA; ISO
- Spi1 (Spi-1 proto-oncogene): involved in, IEA; ISO
- Jak2 (Janus kinase 2): involved in, IEA; ISO
- Bpi (bactericidal/permeability-increasing protein): involved in, IBA
- Traf6 (TNF receptor associated factor 6): acts upstream of or within, ISO | involved in, IBA
- Ly96 (lymphocyte antigen 96): involved in, IDA PMID:25342286; IEA; ISO
- Lbp (lipopolysaccharide binding protein): involved in, IBA; ISO
- Bcl10 (BCL10, immune signaling adaptor): involved in, ISS; IEA; ISO
- Irak2 (interleukin-1 receptor-associated kinase 2): acts upstream of or within, ISO | involved in, IBA
- Cd6 (Cd6 molecule): involved in, IBA; IEA; ISO
- Tlr4 (toll-like receptor 4): acts upstream of or within, ISO | involved in, IDA PMID:25342286; ISO
- Malt1 (MALT1 paracaspase): involved in, IEA; ISO
- Prkce (protein kinase C, epsilon): acts upstream of or within, ISO | involved in, ISS; ISO
- Il1b (interleukin 1 beta): involved in, IDA PMID:25342286
- Myd88 (MYD88, innate immune signal transduction adaptor): acts upstream of or within, ISO | involved in, IDA PMID:25342286; IEA

Genes annotated directly: involved in, IEA (7):
- Cd14 (CD14 molecule)
- Cd180 (CD180 molecule)
- Ptafr (platelet-activating factor receptor)
- Scarb1 (scavenger receptor class B, member 1)
- Tlr1 (toll-like receptor 1)
- Tlr2 (toll-like receptor 2)
- Tlr6 (toll-like receptor 6)

Genes annotated directly: acts upstream of or within, ISO (13):
Akt1 Irf3 Mapk1 Mapk14 Mapk3 Nfkbia Nos3 Nr2c2 Ripk2 Stat1 Stat4 Ticam1 Tifab

Genes annotated directly: involved in, ISO (6):
- Gsk3a (glycogen synthase kinase 3 alpha)
- Gsk3b (glycogen synthase kinase 3 beta)
- Mtdh (metadherin)
- Plcg2 (phospholipase C, gamma 2)
- Ptpn22 (protein tyrosine phosphatase, non-receptor type 22)
- Pxn (paxillin)

Shown not to apply (1):
- Tlr4 : acts upstream of or within, ISO

Identifier: GO:0031663
Synonyms: lipopolysaccharide-mediated signalling pathway; LPS-mediated signaling pathway
Parent terms: is a cell surface receptor signaling pathway; part of cellular response to lipopolysaccharide
